Luminal B Breast Carcinoma
Homo sapiens, Harmonizome dataset DisGeNET Gene-Disease Associations

Link: https://www.disgenet.org/browser/0/1/0/C3642346
Set type: disease
Association: gene-disease associations curated from genetic association studies
Measurement: genetic association by data aggregation from genome-wide association and other genetic association studies

Genes (100):
- AGR3 (anterior gradient 3, protein disulphide isomerase family member)
- AKT1 (AKT serine/threonine kinase 1)
- AKT2 (AKT serine/threonine kinase 2)
- ALDH18A1 (aldehyde dehydrogenase 18 family member A1)
- AOC3 (amine oxidase copper containing 3)
- AR (androgen receptor)
- AREG (amphiregulin)
- ARHGEF7 (Rho guanine nucleotide exchange factor 7)
- ARID1A (AT-rich interaction domain 1A)
- ASCC1 (activating signal cointegrator 1 complex subunit 1)
- ASPH (aspartate beta-hydroxylase)
- ATM (ATM serine/threonine kinase)
- BARD1 (BRCA1 associated RING domain 1)
- BCL2 (BCL2 apoptosis regulator)
- BRCA1 (BRCA1 DNA repair associated)
- BRCA2 (BRCA2 DNA repair associated)
- BRMS1 (BRMS1 transcriptional repressor and anoikis regulator)
- CBX2 (chromobox 2)
- CBX7 (chromobox 7)
- CCL28 (C-C motif chemokine ligand 28)
- CCL5 (C-C motif chemokine ligand 5)
- CCND1 (cyclin D1)
- CCR3 (C-C motif chemokine receptor 3)
- CD40 (CD40 molecule)
- CDK4 (cyclin dependent kinase 4)
- CDKN2A (cyclin dependent kinase inhibitor 2A)
- CIC (capicua transcriptional repressor)
- CXCL12 (C-X-C motif chemokine ligand 12)
- CYP19A1 (cytochrome P450 family 19 subfamily A member 1)
- DCTN6 (dynactin subunit 6)
- DNMT3B (DNA methyltransferase 3 beta)
- EBI3 (Epstein-Barr virus induced 3)
- EGF (epidermal growth factor)
- EGFR (epidermal growth factor receptor)
- ERBB2 (erb-b2 receptor tyrosine kinase 2)
- ERCC1 (ERCC excision repair 1, endonuclease non-catalytic subunit)
- ESR1 (estrogen receptor 1)
- EYA1 (EYA transcriptional coactivator and phosphatase 1)
- EZH2 (enhancer of zeste 2 polycomb repressive complex 2 subunit)
- FFAR4 (free fatty acid receptor 4)
- FGFR2 (fibroblast growth factor receptor 2)
- FLVCR1 (FLVCR choline and heme transporter 1)
- FOXC1 (forkhead box C1)
- GATA3 (GATA binding protein 3)
- GLS (glutaminase)
- GSTP1 (glutathione S-transferase pi 1)
- IDH2 (isocitrate dehydrogenase (NADP(+)) 2)
- IFI27 (interferon alpha inducible protein 27)
- IGFBP2 (insulin like growth factor binding protein 2)
- IKZF3 (IKAROS family zinc finger 3)
- IL17A (interleukin 17A)
- IL18R1 (interleukin 18 receptor 1)
- ISL1 (ISL LIM homeobox 1)
- LAMB3 (laminin subunit beta 3)
- MAOA (monoamine oxidase A)
- MAP3K1 (mitogen-activated protein kinase kinase kinase 1)
- MCM6 (minichromosome maintenance complex component 6)
- MELK (maternal embryonic leucine zipper kinase)
- MGP (matrix Gla protein)
- MIIP (migration and invasion inhibitory protein)
- MKI67 (marker of proliferation Ki-67)
- MLH1 (mutL homolog 1)
- MMP9 (matrix metallopeptidase 9)
- MPO (myeloperoxidase)
- MYC (MYC proto-oncogene, bHLH transcription factor)
- NAT2 (N-acetyltransferase 2)
- NECTIN4 (nectin cell adhesion molecule 4)
- NFKB1 (nuclear factor kappa B subunit 1)
- NHERF1 (NHERF family PDZ scaffold protein 1)
- PARP1 (poly(ADP-ribose) polymerase 1)
- PDHB (pyruvate dehydrogenase E1 subunit beta)
- PDXP (pyridoxal phosphatase)
- PEBP1 (phosphatidylethanolamine binding protein 1)
- PELP1 (proline, glutamate and leucine rich protein 1)
- PGR (progesterone receptor)
- PIK3CA (phosphatidylinositol-4,5-bisphosphate 3-kinase catalytic subunit alpha)
- PRL (prolactin)
- PRR13 (proline rich 13)
- PSMD9 (proteasome 26S subunit, non-ATPase 9)
- QSOX1 (quiescin sulfhydryl oxidase 1)
- RAB25 (RAB25, member RAS oncogene family)
- RASAL2 (RAS protein activator like 2)
- RECQL (RecQ like helicase)
- RICTOR (RPTOR independent companion of MTOR complex 2)
- SAA1 (serum amyloid A1)
- SIRT3 (sirtuin 3)
- SIX1 (SIX homeobox 1)
- SMUG1 (single-strand-selective monofunctional uracil-DNA glycosylase 1)
- STAC2 (SH3 and cysteine rich domain 2)
- TICAM2 (TIR domain containing adaptor molecule 2)
- TMED7 (transmembrane p24 trafficking protein 7)
- TMED7-TICAM2 (TMED7-TICAM2 readthrough)
- TOP2A (DNA topoisomerase II alpha)
- TOR4A (torsin family 4 member A)
- TOX3 (TOX high mobility group box family member 3)
- TP53 (tumor protein p53)
- TYMS (thymidylate synthetase)
- VAPB (VAMP associated protein B and C)
- ZNF703 (zinc finger protein 703)
- ZNRD2 (zinc ribbon domain containing 2)
